Organism: Schizosaccharomyces pombe
Source: PomBase single-locus phenotype annotations

Genes whose perturbation gives this phenotype (14):
- rad15 (transcription factor TFIIH complex subunit Rad15): rad5-158 (unknown, Not assayed or wild type, cell growth assay) PMID:9658208
- rad8 (ATP-dependent chromatin remodeller/ubiquitin-protein ligase E3 Rad8): rad8-190 (unknown, Not assayed or wild type, cell growth assay) PMID:9658208
- smc6 (Smc5-6 complex SMC P-loop ATPase subunit Smc6): rad18-X (unknown, Not assayed or wild type, cell growth assay) PMID:9658208
- rad1 (checkpoint clamp complex protein Rad1): rad1-1 (unknown, Not assayed or wild type, cell growth assay) PMID:9658208; rad19-M9 (unknown, Not assayed or wild type, cell growth assay) PMID:9658208
- rhp6 (ubiquitin-conjugating enzyme E2 2): rad6-165 (unknown, Not assayed or wild type, cell growth assay) PMID:9658208
- rad17 (RFC-like checkpoint protein Rad17): rad17-W (unknown, Not assayed or wild type, cell growth assay) PMID:9658208
- ssb1 (DNA replication factor A subunit Ssb1): rad11- (unknown, Not assayed or wild type, cell growth assay) PMID:9658208
- rad52 (DNA recombination mediator Rad52 (previously Rad22)): rad22-67 (unknown, Not assayed or wild type, cell growth assay) PMID:9658208
- rad16 (DNA repair endonuclease XPF): rad10-198 (nucleotide_mutation, Not assayed or wild type, cell growth assay) PMID:9658208; rad16-U (partial_amino_acid_deletion, Not assayed or wild type, cell growth assay) PMID:9658208
- rqh1 (RecQ type DNA helicase Rqh1): rad12-502 (amino_acid_mutation, Not assayed or wild type, cell growth assay) PMID:9658208
- rad21 (mitotic cohesin complex non-SMC subunit Rad21): rad21-45 (amino_acid_mutation, Not assayed or wild type, cell growth assay) PMID:9658208
- rad9 (checkpoint clamp complex protein Rad9): rad9-192 (unknown, Not assayed or wild type, cell growth assay) PMID:9658208
- rad3 (ATR checkpoint kinase Rad3): rad3-136 (unknown, Not assayed or wild type, cell growth assay) PMID:9658208
- rhp7 (DNA repair protein): rad7-185 (unknown, Not assayed or wild type, cell growth assay) PMID:9658208

Phenotype: sensitive to JM335
A phenotype observed in the vegetative growth phase of the life cycle in which cells show increased sensitivity to JM335. Cells stop growing (and may die) at a concentration of JM335 that allows wild type cells to grow.
Identifier: FYPO:0004405
Synonyms: hypersensitive to JM335; sensitive to JM335 during vegetative growth
Parent terms: is a increased sensitivity to chemical during vegetative growth
